# SIAH2

Organism: Homo sapiens
Source: miEAA, miRTarBase mature

microRNAs (27):
hsa-miR-218-5p, hsa-miR-2278, hsa-miR-30c-5p, hsa-miR-335-5p, hsa-miR-3611, hsa-miR-3617-5p, hsa-miR-376c-3p, hsa-miR-378a-5p, hsa-miR-4265, hsa-miR-4296, hsa-miR-4322, hsa-miR-4775, hsa-miR-493-3p, hsa-miR-503-5p, hsa-miR-548ag, hsa-miR-5580-3p, hsa-miR-5692a, hsa-miR-590-3p, hsa-miR-602, hsa-miR-6126, hsa-miR-641, hsa-miR-6748-5p, hsa-miR-6759-5p, hsa-miR-6793-5p, hsa-miR-6796-5p,
hsa-miR-6864-5p, hsa-miR-8076
